Organism: Caenorhabditis elegans
Source: Alliance of Genome Resources curated wild-type expression

Genes expressed here (6):
- pes-1 (Forkhead box protein pes-1): (Nematoda Life Stage, in situ reporter) PMID:8162851
- hnd-1 (Hand transcription factor 1): (Nematoda Life Stage, in situ reporter) PMID:12756172
- hlh-2 (Helix-loop-helix protein hlh-2): (Nematoda Life Stage, immunohistochemistry) PMID:9187144
- pal-1 (Homeobox protein pal-1): (Nematoda Life Stage, immunohistochemistry) PMID:11133155
- fkh-2 (Forkhead box protein fkh-2): (Nematoda Life Stage, in situ reporter) PMID:11044397
- hlh-1 (Myoblast determination protein 1 homolog): (Nematoda Life Stage, in situ reporter) PMID:18587405

Structure: Daa
embryonic cell
Identifier: WBbt:0006289
Parent terms: is a embryonic cell
